Multicystic Dysplastic Kidney
Homo sapiens, Harmonizome dataset DisGeNET Gene-Disease Associations

Link: https://www.disgenet.org/browser/0/1/0/C3714581
Set type: disease
Association: gene-disease associations curated from genetic association studies
Measurement: genetic association by data aggregation from genome-wide association and other genetic association studies

Genes (121):
ACE, ACTB, ACTG2, AGTR2, ARL3, ARL6, ARL6IP6, B3GLCT, B9D1, B9D2, BBIP1, BBS1, BBS10, BBS12, BBS2, BBS4, BBS5, BBS7, BBS9, BCL2, BUB1, BUB1B, BUB3, CC2D2A, CD96,
CDC5L, CEP290, CEP55, CEP57, CFAP418, CHRM3, CPT2, CSPP1, CYP4A11, DHCR7, EYA1, FLI1, FRAS1, FREM2, FZD3, GATA3, GPC3, GPC4, GREB1L, GRIP1, HDAC4, HDAC8, HNF1A, HNF1B, HNF4A,
HOXD13, IFT172, IFT27, INPP5E, KANSL1, KAT6B, KIF4A, KMT2A, LHX1, LMOD1, LZTFL1, MBTPS2, MCTP2, MIP, MKKS, MKS1, MYH11, MYLK, NIPBL, NPHP1, NPHP3, NXN, OFD1, PAX2, PEX1,
PEX10, PEX11B, PEX12, PEX13, PEX14, PEX16, PEX19, PEX2, PEX26, PEX3, PEX5, PEX6, PIEZO2, PIGN, PKD1, PKD2, PORCN, RAD21, REN, ROR2, RPGRIP1, RPGRIP1L, RSPO2, SALL1, SDCCAG8,
SETD5, SIX1, SIX5, SMC1A, SMC3, SNRPB, TAFAZZIN, TBX18, TCTN2, TFAP2A, TMEM107, TMEM216, TMEM231, TMEM67, TRIM32, TRIP13, TTC8, USF2, VHL, WDPCP, WNT3
